Gtf3c4 (general transcription factor IIIC, polypeptide 4)
Mus musculus, RegNetwork

Targets (20):
Polr1c Lzts1 Gtf3c3 Tbp Polr2h Polr3d Polr3b Polr3e Polr3k Polr2f Polr2k Bdp1 Polr3f Polr3a Polr2e Gtf3c1 Polr2l Polr3g Brf1 Polr3h
